Organism: Homo sapiens
Source: MSigDB 2026.2.Hs, GO biological process

Members (20):
PTPN2, CRP, ABCG1, TTC39B, TNF, ABCA1, TREM2, NR1H2, NFKBIA, CLSTN3, LEP, PPARA, PPARG, ITGAV, MIR138-1, MIR146A, ITGB3, CES1, IL6, NR1H3

Set: GOBP_NEGATIVE_REGULATION_OF_LIPID_STORAGE
negative regulation of lipid storage
Exact source: GO:0010888
